Curated Gene Ontology annotations of one organism (part 3 of 3)
Evidence codes: IC inferred by curator; IDA direct assay; ISS sequence or structural similarity; ND no data; TAS traceable author statement

epigenetic regulation of gene expression (biological process, GO:0040029)
- caly: involved in, ISS

establishment of mitotic spindle localization (biological process, GO:0040001)
- ric8a: involved in, ISS

establishment of planar polarity (biological process, GO:0001736)
- pk: involved in, ISS

establishment of tissue polarity (biological process, GO:0007164)
- pk: involved in, ISS

establishment or maintenance of cell polarity (biological process, GO:0007163)
- ric8a: involved in, ISS
- fuz (Protein fuzzy homolog): involved in, ISS

establishment or maintenance of epithelial cell apical/basal polarity (biological process, GO:0045197)
- Moe: involved in, ISS

exit from mitosis (biological process, GO:0010458)
- GA22810: involved in, ISS

exocytosis (biological process, GO:0006887)
- jagn: involved in, ISS

eye development (biological process, GO:0001654)
- exd: involved in, ISS

eye pigment biosynthetic process (biological process, GO:0006726)
- p (BLOC-2 complex member HPS5 homolog): involved in, ISS

female analia development (biological process, GO:0045497)
- ken: involved in, ISS

female genitalia development (biological process, GO:0030540)
- ken: involved in, ISS

flagellated sperm motility (biological process, GO:0030317)
- asun: involved in, ISS

gastrulation involving germ band extension (biological process, GO:0010004)
- ric8a: involved in, ISS

generation of precursor metabolites and energy (biological process, GO:0006091)
- Gnpda: involved in, ISS

germ-line stem cell population maintenance (biological process, GO:0030718)
- mael1: involved in, ISS
- Usp36: involved in, ISS
- mael2: involved in, ISS

glucose homeostasis (biological process, GO:0042593)
- foxo: involved in, ISS

glycoprotein catabolic process (biological process, GO:0006516)
- PNGase: involved in, ISS

gonad development (biological process, GO:0008406)
- GA17800: involved in, ISS

head involution (biological process, GO:0008258)
- chrb: involved in, ISS

heparan sulfate proteoglycan biosynthetic process (biological process, GO:0015012)
- Oxt: involved in, ISS

heterochromatin formation (biological process, GO:0031507)
- caly: involved in, ISS
- Sfmbt: involved in, ISS

imaginal disc development (biological process, GO:0007444)
- GA17800: involved in, ISS

imaginal disc growth (biological process, GO:0007446)
- Sfmbt: involved in, ISS

imaginal disc-derived wing hair organization (biological process, GO:0035317)
- ck: involved in, ISS

imaginal disc-derived wing margin morphogenesis (biological process, GO:0008587)
- wls: involved in, ISS

imaginal disc-derived wing morphogenesis (biological process, GO:0007476)
- G-salpha60A: involved in, ISS

immune response (biological process, GO:0006955)
- psidin: involved in, ISS

intra-Golgi vesicle-mediated transport (biological process, GO:0006891)
- Cog3: involved in, ISS

intracellular protein localization (biological process, GO:0008104)
- ric8a: involved in, ISS

intracellular signal transduction (biological process, GO:0035556)
- trc: involved in, ISS
- hfw (Protein halfway): involved in, ISS PMID:15189568

intraciliary transport (biological process, GO:0042073)
- GA18687: involved in, ISS

ionotropic glutamate receptor signaling pathway (biological process, GO:0035235)
- Nmdar1: involved in, ISS

iron-sulfur cluster assembly (biological process, GO:0016226)
- Nubp1: involved in, ISS
- GA29080 (Probable cytosolic Fe-S cluster assembly factor GA29080): involved in, ISS

ketone body catabolic process (biological process, GO:0046952)
- GA17444: involved in, ISS

larval feeding behavior (biological process, GO:0030536)
- npf: involved in, ISS

larval foraging behavior (biological process, GO:0035177)
- npf: involved in, ISS

lipid metabolic process (biological process, GO:0006629)
- sws: involved in, ISS

long-term memory (biological process, GO:0007616)
- Nmdar1: involved in, ISS

mRNA 3'-end processing (biological process, GO:0031124)
- Pabp2: involved in, ISS

mRNA export from nucleus (biological process, GO:0006406)
- e(y)2: involved in, ISS

mRNA splicing, via spliceosome (biological process, GO:0000398)
- Syf2: involved in, ISS

maintenance of mitotic sister chromatid cohesion (biological process, GO:0034088)
- GA18027: involved in, ISS

maintenance of protein location (biological process, GO:0045185)
- Cdc42: involved in, ISS

male analia development (biological process, GO:0045496)
- ken: involved in, ISS

male genitalia development (biological process, GO:0030539)
- ken: involved in, ISS

male meiosis chromosome separation (biological process, GO:0051308)
- tef: involved in, ISS

maturation of LSU-rRNA from tricistronic rRNA transcript (SSU-rRNA, 5.8S rRNA, LSU-rRNA) (biological process, GO:0000463)
- GA19813: involved in, ISS
- GA18135: involved in, ISS

meiotic DNA repair synthesis (biological process, GO:0000711)
- okr: involved in, ISS

meiotic metaphase chromosome alignment (biological process, GO:0051311)
- Spc25: involved in, ISS

meiotic spindle organization (biological process, GO:0000212)
- Spc25: involved in, ISS

membrane organization (biological process, GO:0061024)
- sws: involved in, ISS

microtubule severing (biological process, GO:0051013)
- spas: involved in, ISS

microtubule sliding (biological process, GO:0051012)
- trc: involved in, ISS

microtubule-based movement (biological process, GO:0007018)
- Klp68D: involved in, ISS

mitochondrial calcium ion homeostasis (biological process, GO:0051560)
- GA14609: involved in, ISS

mitochondrial calcium ion transmembrane transport (biological process, GO:0006851)
- GA14609: involved in, ISS

mitochondrial electron transport, succinate to ubiquinone (biological process, GO:0006121)
- GA25039: involved in, ISS
- GA24523: involved in, ISS

mitochondrial outer membrane permeabilization (biological process, GO:0097345)
- Miro: involved in, ISS

mitochondrial transcription (biological process, GO:0006390)
- mtTFB1: involved in, ISS

mitochondrial translation (biological process, GO:0032543)
- mRRF2: involved in, ISS

mitochondrial translational elongation (biological process, GO:0070125)
- mEFG1: involved in, ISS

mitochondrion transport along microtubule (biological process, GO:0047497)
- Miro: involved in, ISS

mitotic centrosome separation (biological process, GO:0007100)
- GA17800: involved in, ISS

mitotic chromosome condensation (biological process, GO:0007076)
- GA17800: involved in, ISS

mitotic metaphase chromosome alignment (biological process, GO:0007080)
- Spc25: involved in, ISS
- DCTN2-p50: involved in, ISS

mitotic sister chromatid segregation (biological process, GO:0000070)
- thr: involved in, ISS

mitotic spindle organization (biological process, GO:0007052)
- GA17800: involved in, ISS
- DCTN2-p50: involved in, ISS

molybdopterin cofactor metabolic process (biological process, GO:0043545)
- mal: involved in, ISS

muscle organ development (biological process, GO:0007517)
- rt: involved in, ISS
- tw: involved in, ISS

negative regulation of DNA-templated transcription (biological process, GO:0045892)
- mael1: involved in, ISS
- GA27866: involved in, ISS
- cry: involved in, ISS
- mael2: involved in, ISS

negative regulation of Notch signaling pathway (biological process, GO:0045746)
- rumi: involved in, ISS

negative regulation of canonical Wnt signaling pathway (biological process, GO:0090090)
- rept: involved in, ISS

negative regulation of cell growth (biological process, GO:0030308)
- foxo: involved in, ISS

negative regulation of cell population proliferation (biological process, GO:0008285)
- foxo: acts upstream of, ISS

negative regulation of insulin receptor signaling pathway (biological process, GO:0046627)
- foxo: involved in, ISS

negative regulation of macroautophagy (biological process, GO:0016242)
- Usp36: involved in, ISS

negative regulation of mitotic recombination (biological process, GO:0045950)
- WRNexo: involved in, ISS

negative regulation of neuron projection arborization (biological process, GO:0150013)
- trc: involved in, ISS

negative regulation of synaptic assembly at neuromuscular junction (biological process, GO:0045886)
- Fsn: involved in, ISS
- dbo (Kelch-like protein diablo): involved in, ISS

neuroblast division (biological process, GO:0055057)
- ric8a: involved in, ISS

neuroblast fate commitment (biological process, GO:0014017)
- arm: involved in, ISS

neuroblast fate specification (biological process, GO:0014018)
- nkd: involved in, ISS

neuromuscular junction development (biological process, GO:0007528)
- G-salpha60A: involved in, ISS

neuromuscular synaptic transmission (biological process, GO:0007274)
- Fsn: involved in, ISS

neuron apoptotic process (biological process, GO:0051402)
- sws: involved in, ISS

neuropeptide signaling pathway (biological process, GO:0007218)
- capa: involved in, ISS
- sNPF: involved in, ISS

neutral amino acid transport (biological process, GO:0015804)
- NAAT1: involved in, ISS

nuclear envelope organization (biological process, GO:0006998)
- l(1)G0269: involved in, ISS

nuclear-transcribed mRNA catabolic process, nonsense-mediated decay (biological process, GO:0000184)
- GA24994 (Nonsense-mediated mRNA decay factor SMG8): involved in, ISS

nucleocytoplasmic transport (biological process, GO:0006913)
- Anp32a: involved in, ISS

olfactory learning (biological process, GO:0008355)
- Nmdar1: involved in, ISS

oocyte differentiation (biological process, GO:0009994)
- Atx2: involved in, ISS

oocyte growth (biological process, GO:0001555)
- jagn: involved in, ISS

oogenesis (biological process, GO:0048477)
- wuho: involved in, ISS

peptidyl-arginine methylation, to asymmetrical-dimethyl arginine (biological process, GO:0019919)
- Art4: involved in, ISS

peptidyl-hypusine biosynthetic process (biological process, GO:0008612)
- nero: involved in, ISS

pericentric heterochromatin formation (biological process, GO:0031508)
- Su(var)3-9: involved in, ISS

periodic partitioning by pair rule gene (biological process, GO:0007366)
- lilli: involved in, ISS

peripheral nervous system development (biological process, GO:0007422)
- exd: involved in, ISS

phagocytosis, engulfment (biological process, GO:0006911)
- psidin: involved in, ISS

phosphate-containing compound metabolic process (biological process, GO:0006796)
- GA13929: involved in, ISS

phosphatidylcholine metabolic process (biological process, GO:0046470)
- sws: involved in, ISS

phosphatidylinositol biosynthetic process (biological process, GO:0006661)
- GA13929: involved in, ISS

piRNA processing (biological process, GO:0034587)
- mael1: involved in, ISS
- mael2: involved in, ISS

positive regulation of DNA-templated transcription (biological process, GO:0045893)
- Eaf: involved in, ISS
- Sgf11: involved in, ISS

positive regulation of TOR signaling (biological process, GO:0032008)
- GA13399: involved in, ISS

positive regulation of Wnt protein secretion (biological process, GO:0061357)
- wls: involved in, ISS (part of positive regulation of Wnt signaling pathway) PMID:16678096

positive regulation of Wnt signaling pathway (biological process, GO:0030177)
- wls: involved in, ISS PMID:16678096; involved in, ISS

positive regulation of apoptotic process (biological process, GO:0043065)
- GA17951: involved in, ISS

positive regulation of canonical Wnt signaling pathway (biological process, GO:0090263)
- pont: involved in, ISS

positive regulation of heart contraction (biological process, GO:0045823)
- Crz: involved in, ISS

positive regulation of hindgut contraction (biological process, GO:0060450)
- Tk: involved in, ISS

positive regulation of mitotic metaphase/anaphase transition (biological process, GO:0045842)
- GA17800: involved in, ISS

positive regulation of protein kinase activity (biological process, GO:0045860)
- Cdc42: involved in, ISS

positive regulation of protein secretion (biological process, GO:0050714)
- wls: involved in, ISS

positive regulation of transcription by RNA polymerase II (biological process, GO:0045944)
- e(y)2: involved in, ISS

positive regulation of triglyceride biosynthetic process (biological process, GO:0010867)
- l(1)G0269: involved in, ISS

primary miRNA processing (biological process, GO:0031053)
- Ars2: involved in, ISS

primary sex determination, soma (biological process, GO:0007539)
- vir: involved in, ISS

primordial germ cell migration (biological process, GO:0008354)
- GA17800: involved in, ISS

protein N-linked glycosylation (biological process, GO:0006487)
- GA24324: involved in, ISS

protein O-linked glycosylation via glucose (biological process, GO:0180059)
- rumi: involved in, ISS

protein adenylylation (biological process, GO:0018117)
- GA21854: involved in, ISS

protein autoprocessing (biological process, GO:0016540)
- hh-1: involved in, ISS

protein deglycosylation (biological process, GO:0006517)
- GA14866: involved in, ISS

protein deubiquitination (biological process, GO:0016579)
- Usp36: involved in, ISS

protein localization to lysosome (biological process, GO:0061462)
- GA13399: involved in, ISS

protein maturation (biological process, GO:0051604)
- Ciao1 (Probable cytosolic iron-sulfur protein assembly protein Ciao1): involved in, ISS

protein phosphorylation (biological process, GO:0006468)
- trc: involved in, ISS

protein polyglutamylation (biological process, GO:0018095)
- GA18687: involved in, ISS

protein secretion (biological process, GO:0009306)
- Tango7: involved in, ISS

protein stabilization (biological process, GO:0050821)
- ric8a: involved in, ISS

protein targeting to lysosome (biological process, GO:0006622)
- p: involved in, ISS

protein transport (biological process, GO:0015031)
- alpha-Adaptin: involved in, ISS

protein-FAD linkage (biological process, GO:0018293)
- GA25039: involved in, ISS
- GA24523: involved in, ISS

proteolysis (biological process, GO:0006508)
- GA14252: involved in, ISS

pupariation (biological process, GO:0035073)
- hfw: involved in, ISS PMID:15189568

regulation of DNA-templated transcription (biological process, GO:0006355)
- lilli: involved in, ISS
- ken: involved in, ISS
- danr: involved in, ISS
- unpg: involved in, ISS
- Art4: involved in, ISS
- dan: involved in, ISS
- foxo: involved in, ISS
- Arp5: involved in, ISS
- Arp8: involved in, ISS

regulation of G2/M transition of mitotic cell cycle (biological process, GO:0010389)
- Sap30: involved in, ISS

regulation of JNK cascade (biological process, GO:0046328)
- syd: involved in, ISS

regulation of TOR signaling (biological process, GO:0032006)
- chrb: involved in, ISS

regulation of actin filament polymerization (biological process, GO:0030833)
- Atx2: involved in, ISS
- twf: involved in, ISS

regulation of alternative mRNA splicing, via spliceosome (biological process, GO:0000381)
- fl(2)d: involved in, ISS
- vir: involved in, ISS

regulation of cell population proliferation (biological process, GO:0042127)
- RpS21: involved in, ISS
- pont: involved in, ISS
- rept: involved in, ISS

regulation of cell shape (biological process, GO:0008360)
- Cyfip: involved in, ISS

regulation of cell size (biological process, GO:0008361)
- GA13399: involved in, ISS

regulation of circadian rhythm (biological process, GO:0042752)
- cry: involved in, ISS

regulation of circadian sleep/wake cycle, sleep (biological process, GO:0045187)
- qvr: involved in, ISS

regulation of cytoskeleton organization (biological process, GO:0051493)
- lilli: involved in, ISS

regulation of dendrite development (biological process, GO:0050773)
- trc: involved in, ISS

regulation of double-strand break repair via homologous recombination (biological process, GO:0010569)
- GA17940: involved in, ISS

regulation of fertilization (biological process, GO:0080154)
- asun: involved in, ISS

regulation of intracellular protein transport (biological process, GO:0033157)
- wls: involved in, ISS

regulation of lipid metabolic process (biological process, GO:0019216)
- foxo: involved in, ISS

regulation of lipid transport (biological process, GO:0032368)
- lilli: involved in, ISS

regulation of membrane potential (biological process, GO:0042391)
- Nmdar1: involved in, ISS

regulation of mitotic cell cycle (biological process, GO:0007346)
- asun: involved in, ISS

regulation of multicellular organism growth (biological process, GO:0040014)
- sNPF: involved in, ISS

regulation of nervous system development (biological process, GO:0051960)
- unpg: involved in, ISS

regulation of protein transport (biological process, GO:0051223)
- Gapvd1: involved in, ISS

regulation of response to food (biological process, GO:0032095)
- npf: involved in, ISS
- sNPF: involved in, ISS

regulation of synapse organization (biological process, GO:0050807)
- Cyfip: involved in, ISS

regulation of synapse structure or activity (biological process, GO:0050803)
- EndoA: involved in, ISS

regulation of transcription by RNA polymerase II (biological process, GO:0006357)
- exd: involved in, ISS
- MED26: involved in, ISS
- MED28: involved in, ISS
- MED30: involved in, ISS
- CycC: involved in, ISS
- ATbp: involved in, ISS
- MED14: involved in, ISS
- MED9: involved in, ISS

regulation of translational initiation (biological process, GO:0006446)
- eIF3d1: involved in, ISS
- eIF3d2: involved in, ISS
- eIF3-S10: involved in, ISS
- eIF3b: involved in, ISS

regulatory ncRNA-mediated gene silencing (biological process, GO:0031047)
- mael1: involved in, ISS
- mael2: involved in, ISS

regulatory ncRNA-mediated post-transcriptional gene silencing (biological process, GO:0035194)
- Ars2: involved in, ISS

response to UV (biological process, GO:0009411)
- TotZ: involved in, ISS

response to bacterium (biological process, GO:0009617)
- TotX: involved in, ISS

response to ecdysone (biological process, GO:0035075)
- hfw: involved in, ISS PMID:15189568

response to heat (biological process, GO:0009408)
- TotX: involved in, ISS
- TotZ: involved in, ISS

response to ionizing radiation (biological process, GO:0010212)
- okr: involved in, ISS

response to oxidative stress (biological process, GO:0006979)
- TotX: involved in, ISS
- chrb: involved in, ISS
- TotZ: involved in, ISS

retinal ganglion cell axon guidance (biological process, GO:0031290)
- otk: involved in, ISS

ribosomal small subunit biogenesis (biological process, GO:0042274)
- Mat89Ba: involved in, ISS

ribosome disassembly (biological process, GO:0032790)
- mRRF2: involved in, ISS

salivary gland development (biological process, GO:0007431)
- slv: involved in, ISS

segment polarity determination (biological process, GO:0007367)
- wls: involved in, ISS
- hh-1: involved in, ISS

segment specification (biological process, GO:0007379)
- danr: involved in, ISS
- dan: involved in, ISS

sensory perception of sound (biological process, GO:0007605)
- ck: involved in, ISS

sex differentiation (biological process, GO:0007548)
- janB (Sex-regulated protein janus-B): involved in, ISS
- janA (Sex-regulated protein janus-A): involved in, ISS

signal transduction (biological process, GO:0007165)
- GA13929: involved in, ISS
- trc: involved in, ISS

smooth muscle contraction (biological process, GO:0006939)
- Dsk: involved in, ISS

smoothened signaling pathway (biological process, GO:0007224)
- iHog: involved in, ISS

social behavior (biological process, GO:0035176)
- npf: involved in, ISS

sodium ion transport (biological process, GO:0006814)
- NAAT1: involved in, ISS

somatic stem cell population maintenance (biological process, GO:0035019)
- Usp36: involved in, ISS

specification of segmental identity, abdomen (biological process, GO:0007385)
- rt: involved in, ISS

sperm individualization (biological process, GO:0007291)
- soti (Male-specific protein scotti): involved in, ISS
- poe: involved in, ISS

spermatid development (biological process, GO:0007286)
- poe: involved in, ISS

spermatogenesis (biological process, GO:0007283)
- mael1: involved in, ISS
- wuho: involved in, ISS
- mael2: involved in, ISS

subtelomeric heterochromatin formation (biological process, GO:0031509)
- Su(var)3-9: involved in, ISS

synaptic vesicle endocytosis (biological process, GO:0048488)
- alpha-Adaptin: involved in, ISS
- EndoA: involved in, ISS

synaptic vesicle transport (biological process, GO:0048489)
- unc-104: involved in, ISS

tRNA splicing, via endonucleolytic cleavage and ligation (biological process, GO:0006388)
- cbc: involved in, ISS

tRNA thio-modification (biological process, GO:0034227)
- GA10142: involved in, ISS
- GA20807: involved in, ISS

tRNA wobble uridine modification (biological process, GO:0002098)
- GA10142: involved in, ISS
- GA20807: involved in, ISS

tachykinin receptor signaling pathway (biological process, GO:0007217)
- Tk: involved in, ISS

transcription by RNA polymerase III (biological process, GO:0006383)
- Coq2: involved in, ISS

translation (biological process, GO:0006412)
- mRpL10: involved in, ISS
- mRpL52: involved in, ISS
- mRpL41: involved in, ISS
- mRpL51: involved in, ISS

trehalose transport (biological process, GO:0015771)
- Tret1: involved in, ISS

ubiquinone biosynthetic process (biological process, GO:0006744)
- Coq2: involved in, ISS

vesicle transport along microtubule (biological process, GO:0047496)
- unc-104: involved in, ISS

vesicle-mediated transport (biological process, GO:0016192)
- syd: involved in, ISS

vitelline membrane formation involved in chorion-containing eggshell formation (biological process, GO:0007305)
- Vm32E: involved in, ISS

xanthine catabolic process (biological process, GO:0009115)
- ry: involved in, ISS

Organism: Drosophila pseudoobscura pseudoobscura
